# PMC7940623-41467 2021 21725 MOESM11 ESM.xlsx-Extended Data Table 9 regulons-HOXB8 Extended HOXB8

Organism: Homo sapiens
Source: Enrichr library Rummagene transcription factors
Set type: gene sets mined from supplementary tables of open-access papers
Resource: https://rummagene.com/

Genes (22):
- AGL (amylo-alpha-1,6-glucosidase and 4-alpha-glucanotransferase)
- CAMKK1 (calcium/calmodulin dependent protein kinase kinase 1)
- DCLK2 (doublecortin like kinase 2)
- DLG2 (discs large MAGUK scaffold protein 2)
- HAPLN1 (hyaluronan and proteoglycan link protein 1)
- HOXB7 (homeobox B7)
- HOXB8 (homeobox B8)
- IGFBP3 (insulin like growth factor binding protein 3)
- KAZALD1 (Kazal type serine peptidase inhibitor domain 1)
- KCNQ4 (potassium voltage-gated channel subfamily Q member 4)
- LYPD6 (LY6/PLAUR domain containing 6)
- MAF (MAF bZIP transcription factor)
- NPAS4 (neuronal PAS domain protein 4)
- RBMS2 (RNA binding motif single stranded interacting protein 2)
- RGS6 (regulator of G protein signaling 6)
- SCRT1 (scratch family transcriptional repressor 1)
- SHANK1 (SH3 and multiple ankyrin repeat domains 1)
- SLCO5A1 (solute carrier organic anion transporter family member 5A1)
- SORCS3 (sortilin related VPS10 domain containing receptor 3)
- TBX2 (T-box transcription factor 2)
- UNC5C (unc-5 netrin receptor C)
- VWC2 (von Willebrand factor C domain containing 2)

Study: PMC7940623
